GO term: U5 snRNA 3'-end processing
Species: Arabidopsis thaliana
Database: Gene Ontology annotations
Description: Any process involved in forming the mature 3' end of a U5 snRNA molecule.
Identifier: GO:0034476
Synonyms: U5 snRNA 3' end processing
Parent terms: is a snRNA 3'-end processing
Aspect: biological process
Evidence codes: IBA biological aspect of ancestor

Genes annotated directly (3):
- AT1G60080 (3'-5'-exoribonuclease family protein): involved in, IBA
- CER7 (3'-5'-exoribonuclease family protein): involved in, IBA
- RRP45a (ribonuclease PH45A): involved in, IBA
